Wnt Signaling Pathway(Mus musculus)
Mus musculus (genes given as human orthologs), Harmonizome dataset WikiPathways Pathways 2014

Link: http://www.wikipathways.org/instance/WP403_r72349
Set type: pathway

Genes (58):
- WNT3 (Wnt family member 3)
- PRKCA (protein kinase C alpha)
- FZD5 (frizzled class receptor 5)
- WNT10A (Wnt family member 10A)
- LDLR (low density lipoprotein receptor)
- WNT5B (Wnt family member 5B)
- PRKCB (protein kinase C beta)
- FZD1 (frizzled class receptor 1)
- PLAU (plasminogen activator, urokinase)
- PRKCG (protein kinase C gamma)
- PAFAH1B1 (platelet activating factor acetylhydrolase 1b regulatory subunit 1)
- RAC1 (Rac family small GTPase 1)
- FBXW2 (F-box and WD repeat domain containing 2)
- WNT2B (Wnt family member 2B)
- WNT1 (Wnt family member 1)
- WNT6 (Wnt family member 6)
- PPP2R5E (protein phosphatase 2 regulatory subunit B'epsilon)
- FZD6 (frizzled class receptor 6)
- FZD2 (frizzled class receptor 2)
- CCND2 (cyclin D2)
- DVL3 (dishevelled segment polarity protein 3)
- PRKCD (protein kinase C delta)
- SFRP4 (secreted frizzled related protein 4)
- WNT3A (Wnt family member 3A)
- PRKCZ (protein kinase C zeta)
- FZD10 (frizzled class receptor 10)
- WNT11 (Wnt family member 11)
- WNT4 (Wnt family member 4)
- AXIN1 (axin 1)
- WNT5A (Wnt family member 5A)
- PRKD1 (protein kinase D1)
- WNT7A (Wnt family member 7A)
- WNT16 (Wnt family member 16)
- PRKCI (protein kinase C iota)
- CSNK1E (casein kinase 1 epsilon)
- RHOA (ras homolog family member A)
- CCND1 (cyclin D1)
- MAPK9 (mitogen-activated protein kinase 9)
- GSK3B (glycogen synthase kinase 3 beta)
- FZD3 (frizzled class receptor 3)
- JUN (Jun proto-oncogene, AP-1 transcription factor subunit)
- PRKCQ (protein kinase C theta)
- CCND3 (cyclin D3)
- WNT2 (Wnt family member 2)
- MAPK10 (mitogen-activated protein kinase 10)
- FZD9 (frizzled class receptor 9)
- WNT10B (Wnt family member 10B)
- DVL2 (dishevelled segment polarity protein 2)
- FZD7 (frizzled class receptor 7)
- PRKCH (protein kinase C eta)
- DVL1 (dishevelled segment polarity protein 1)
- WNT7B (Wnt family member 7B)
- CTNNB1 (catenin beta 1)
- APC (APC regulator of Wnt signaling pathway)
- PRKCE (protein kinase C epsilon)
- FZD8 (frizzled class receptor 8)
- MYC (MYC proto-oncogene, bHLH transcription factor)
- FOSL1 (FOS like 1, AP-1 transcription factor subunit)
